Gene list: male pigmentation (GO:0048094)
Species: Drosophila melanogaster
Database: FlyEnrichr library GO Biological Process GeneRIF Predicted zscore
Set type: genes predicted for the term from their co-expression with genes already linked to it

Genes (47):
- AGO1 (Argonaute-1)
- AP-1gamma (Adaptor Protein complex 1, gamma subunit)
- brat (brain tumor)
- CadN (Cadherin-N)
- CG3632 (uncharacterized protein)
- chif (chiffon)
- chn (charlatan)
- cno (canoe)
- CTCF (CTCF)
- DCP2 (Decapping protein 2)
- Dhc64C (Dynein heavy chain 64C)
- DIP2 (DISCO Interacting Protein 2)
- disp (dispatched)
- dlg1 (discs large 1)
- dlp (dally-like)
- Dys (Dystrophin)
- EcR (Ecdysone receptor)
- ewg (erect wing)
- Fak (Focal adhesion kinase)
- fwd (four wheel drive)
- Gprk2 (G protein-coupled receptor kinase 2)
- Hcs (Holocarboxylase synthetase)
- jing (jing)
- jvl (javelin-like)
- kel (kelch)
- klar (klarsicht)
- kug (kugelei)
- Lrrk (Leucine-rich repeat kinase)
- mahe (maheshvara)
- par-1 (par-1)
- Pcf11 (Pcf11 cleavage and polyadenylation factor subunit)
- PlexA (Plexin A)
- PlexB (Plexin B)
- Psi (P-element somatic inhibitor)
- psq (pipsqueak)
- Ptp4E (Protein tyrosine phosphatase 4E)
- pyd (polychaetoid)
- RhoGAPp190 (Rho GTPase activating protein p190)
- rictor (rapamycin-insensitive companion of Tor)
- rno (rhinoceros)
- Sik3 (Salt-inducible kinase 3)
- skd (skuld)
- sl (small wing)
- spen (split ends)
- Tnks (tankyrase)
- Ubr3 (Ubr3 ubiquitin ligase)
- wnd (wallenda)
